Phenotype: decreased thymocyte apoptosis
Species: Mus musculus
Database: Mouse Genome Informatics, Mammalian Phenotype annotations of single-gene genotypes
Description: reduction in the number of immature T cells located in the thymus that are undergoing programmed cell death
Identifier: MP:0009542
Synonyms: reduced thymocyte apoptosis
Parent terms: is a decreased T cell apoptosis; is a abnormal thymocyte apoptosis

Genes whose perturbation gives this phenotype (16):
- Cdk6 (cyclin dependent kinase 6): Cdk6<tm1Phin>/Cdk6<tm1Phin> PMID:19155308
- Mdm2 (MDM2 proto-oncogene): Mdm2<tm2.1Snj>/Mdm2<tm2.1Snj> PMID:22624716
- Stk38 (serine/threonine kinase 38): Stk38<tm1Hem>/Stk38<tm1Hem> PMID:20551432
- Cd247 (CD247 antigen): Cd247<tm2.1Lov>/Cd247<tm2.1Lov> PMID:22945921
- Mirc14: Mirc14<tm1.2Flv>/Mirc14<tm1.2Flv> PMID:23623381
- Dtx1 (deltex 1, E3 ubiquitin ligase): Dtx1<tm1.2Mzl>/Dtx1<tm1.2Mzl> PMID:19592273
- Lcn2 (lipocalin 2): Lcn2<tm1Mrgr>/Lcn2<tm1Mrgr> PMID:21507940
- Tmem109 (transmembrane protein 109): Tmem109<tm1Yamt>/Tmem109<tm1Yamt> PMID:20060811
- Mdm4 (MDM4 regulator of p53): Mdm4<tm1.1Wahl>/Mdm4<tm1.1Wahl> PMID:19573810
- Ets1 (Ets proto-oncogene 1, transcription factor): Ets1<tm1.1Dds>/Ets1<tm1.1Dds> PMID:17339335; Ets1<tm1.1Dds>/Ets1<+> PMID:17339335
- Prkdc (protein kinase, DNA activated, catalytic polypeptide): Prkdc<tm1Gcl>/Prkdc<tm1Gcl> PMID:10677503
- Klf13 (Kruppel-like transcription factor 13): Klf13<tm1Kren>/Klf13<tm1Kren> PMID:17442931
- Bcl2l11 (BCL2 like 11): Bcl2l11<tm3Rjd>/Bcl2l11<tm3Rjd> PMID:18498746; Bcl2l11<tm1.1Ast>/Bcl2l11<tm1.1Ast> PMID:26563351
- Perp (PERP, TP53 apoptosis effector): Perp<tm1Att>/Perp<tm1Att> PMID:14614825
- Gt(ROSA)26Sor (gene trap ROSA 26, Philippe Soriano): Gt(ROSA)26Sor<tm1.1(CAG-Trp53*,-EGFP)Medz>/Gt(ROSA)26Sor<tm1.1(CAG-Trp53*,-EGFP)Medz> PMID:20362536
- Trp53 (transformation related protein 53): Trp53<tm1Brd>/Trp53<tm1Brd> PMID:22682249; Trp53<tm1Tyj>/Trp53<+> PMID:20362536; Trp53<tm1Tyj>/Trp53<tm1Tyj> PMID:10677503; 11 more
